# myo-inositol transport

Organism: Sus scrofa
Source: Gene Ontology annotations
Aspect: biological process
Evidence codes: IBA biological aspect of ancestor; IEA electronic annotation; ISS sequence or structural similarity

The directed movement of myo-inositol into, out of or within a cell, or between cells, by means of some agent such as a transporter or pore. Myo-inositol is 1,2,3,4,5/4,6-cyclohexanehexol, a growth factor for animals and microorganisms.

Genes annotated directly (3):
- SLC5A11 (solute carrier family 5 member 11): involved in, IEA; ISS
- SLC5A3 (solute carrier family 5 member 3): involved in, IEA
- SLC2A13 (solute carrier family 2 member 13): involved in, IBA; IEA

Identifier: GO:0015798
Synonyms: vitamin Bh transport
Parent terms: is a organic hydroxy compound transport
